microRNA set: COLEC12
Species: Homo sapiens
Database: miEAA, NPInter mature

microRNAs (16):
hsa-miR-122-3p, hsa-miR-124-3p, hsa-miR-21-3p, hsa-miR-3149, hsa-miR-3177-3p, hsa-miR-3190-5p, hsa-miR-3198, hsa-miR-4255, hsa-miR-4309, hsa-miR-564, hsa-miR-568, hsa-miR-587, hsa-miR-641, hsa-miR-7-2-3p, hsa-miR-765, hsa-miR-890
